Organism: Nakaseomyces glabratus CBS 138
Source: Gene Ontology annotations
Aspect: biological process
Evidence codes: IEA electronic annotation

Genes annotated directly: acts upstream of or within, IEA (13):
CAGL0A01848g, CAGL0C01353g, CAGL0D01078g, CAGL0D01760g, CAGL0D03938g, CAGL0D05346g, CAGL0E03872g, CAGL0E04972g, CAGL0E05896g, CAGL0G09911g, CAGL0H00242g, CAGL0J08998g, CAGL0L01155g

GO term: endoplasmic reticulum to Golgi vesicle-mediated transport
The directed movement of substances from the endoplasmic reticulum (ER) to the Golgi, mediated by COP II vesicles. Small COP II coated vesicles form from the ER and then fuse directly with the cis-Golgi. Larger structures are transported along microtubules to the cis-Golgi.
Identifier: GO:0006888
Synonyms: anterograde (ER to Golgi) transport; anterograde transport, endoplasmic reticulum to Golgi; anterograde transport, ER to Golgi; anterograde vesicle-mediated transport, endoplasmic reticulum to Golgi; anterograde vesicle-mediated transport, ER to Golgi; endoplasmic reticulum to Golgi transport
Parent terms: is a intracellular transport; is a Golgi vesicle transport
Child terms with annotated genes: COPII-coated vesicle budding (2)
